Organism: Mus musculus
Source: singleCellBase
Tissue: Fat

Markers, PMID 30283141 (3):
Cd34, Cdh5, Pecam1

Cell type: Endothelial cells, Fat
Papers: Single-cell transcriptomics of 20 Mouse organs creates a Tabula Muris
